# Charcot-Marie-Tooth disease axonal type 2JJ

Organism: Homo sapiens
Source: Alliance of Genome Resources disease annotations
Evidence codes: IAGP association of genotype and phenotype

A Charcot-Marie-Tooth disease type 2 that is characterized by adult onset of distal sensory impairment and distal muscle weakness and atrophy predominantly affecting the lower limbs and that has material basis in heterozygous mutation in the BAG3 gene on chromosome 10q26.

Associated genes (1):
- BAG3 (BAG cochaperone 3): implicated, IAGP

Identifier: DOID:0051043
Synonyms: Charcot-Marie-Tooth neuropathy, type 2JJ; CMT2JJ
Parent terms: is a Charcot-Marie-Tooth disease type 2; is a autosomal dominant disease
